# Periodontitis (Mean PAL)

Organism: Homo sapiens
Source: Harmonizome dataset GWAS Catalog SNP-Phenotype Associations
Set type: phenotype
Association: gene-phenotype associations by manual GWAS curation
Measurement: genetic association by data aggregation from genome-wide association and other genetic association studies

Genes (16):
NKAIN2, BIRC5, ROCK1P1, LOC101928114, ERC2, NPM1P2, PSMA8, ZNF579, HYCC1, THSD4, LOC101928134, PTPRT, HS6ST2, CDH13, SMURF2, ACTN1

Link: https://www.ebi.ac.uk/gwas/search?query=Periodontitis (Mean PAL)
